Dual incision in TC-NER
Rattus norvegicus, Reactome, Enrichment Map gene sets

Identifier: R-RNO-6782135.1
Note: members projected from human orthologs

Genes (59):
- AC109542.1
- Aqr (aquarius intron-binding spliceosomal factor)
- Ccnh (cyclin H)
- Cdk7 (cyclin-dependent kinase 7)
- Cul4a (cullin 4A)
- Cul4b (cullin 4B)
- Ddb1 (damage-specific DNA binding protein 1)
- Ercc1 (ERCC excision repair 1, endonuclease non-catalytic subunit)
- Ercc2 (ERCC excision repair 2, TFIIH core complex helicase subunit)
- Ercc3 (ERCC excision repair 3, TFIIH core complex helicase subunit)
- Ercc4 (ERCC excision repair 4, endonuclease catalytic subunit)
- Ercc5 (ERCC excision repair 5, endonuclease)
- Ercc6 (ERCC excision repair 6, chromatin remodeling factor)
- Gtf2h1 (general transcription factor IIH subunit 1)
- Gtf2h2 (general transcription factor IIH subunit 2)
- Gtf2h3 (general transcription factor IIH subunit 3)
- Gtf2h5 (general transcription factor IIH subunit 5)
- Isy1 (ISY1 spliceosome associated protein)
- LOC120098305 (DNA-directed RNA polymerases I, II, and III subunit RPABC3-like)
- Mnat1 (MNAT1 component of CDK activating kinase)
- Pcna (proliferating cell nuclear antigen)
- Pold1 (DNA polymerase delta 1, catalytic subunit)
- Pold2 (DNA polymerase delta 2, accessory subunit)
- Pold3 (DNA polymerase delta 3, accessory subunit)
- Pold4 (DNA polymerase delta 4, accessory subunit)
- Pole (DNA polymerase epsilon, catalytic subunit)
- Pole2 (DNA polymerase epsilon 2, accessory subunit)
- Pole3 (DNA polymerase epsilon 3, accessory subunit)
- Pole4 (DNA polymerase epsilon 4, accessory subunit)
- Polk (DNA polymerase kappa)
- Polr2a (RNA polymerase II subunit A)
- Polr2b (RNA polymerase II subunit B)
- Polr2c (RNA polymerase II subunit C)
- Polr2d (RNA polymerase II subunit D)
- Polr2e (RNA polymerase II, I and III subunit E)
- Polr2f (RNA polymerase II, I and III subunit F)
- Polr2g (RNA polymerase II subunit G)
- Polr2i (RNA polymerase II subunit I)
- Polr2j (RNA polymerase II subunit J)
- Prpf19 (pre-mRNA processing factor 19)
- Rbx1 (ring-box 1)
- Rfc1 (replication factor C subunit 1)
- Rfc2 (replication factor C subunit 2)
- Rfc3 (replication factor C subunit 3)
- Rfc4 (replication factor C subunit 4)
- Rfc5 (replication factor C subunit 5)
- Rpa1 (replication protein A1)
- Rpa2 (replication protein A2)
- Rpa3 (replication protein A3)
- Rps27a (ribosomal protein S27a)
- Tcea1 (transcription elongation factor A1)
- Ubb (ubiquitin B)
- Ubbl1 (ubiquitin B like 1)
- Ubc (ubiquitin C)
- Usp7 (ubiquitin specific peptidase 7)
- Uvssa (UV-stimulated scaffold protein A)
- Xab2 (XPA binding protein 2)
- Xpa (XPA, DNA damage recognition and repair factor)
- Zfp830 (zinc finger protein 830)
